Set: oligosaccharide-lipid intermediate biosynthetic process
Species: Homo sapiens
Database: Harmonizome dataset GO Biological Process Annotations 2023
Description: The chemical reactions and pathways resulting in the formation of an oligosaccharide-lipid intermediate, such as a molecule of dolichol-P-man or dolicol-P-Glc used in N-linked glycosylation. (Gene Ontology, GO_0006490)
Link: http://amigo.geneontology.org/amigo/term/GO_0006490
Set type: biological process
Association: gene-biological process associations from curated gene annotations
Measurement: association by literature curation

Genes (13):
ALG1, ALG11, ALG12, ALG9, ALG8, DPM1, ALG3, SRD5A3, PDCD6, MPDU1, ALG14, DPAGT1, ALG6
